# inhibitory synapse

Organism: Gallus gallus
Source: Gene Ontology annotations
Aspect: cellular component
Evidence codes: IBA biological aspect of ancestor; IEA electronic annotation

A synapse in which an action potential in the presynaptic cell reduces the probability of an action potential occurring in the postsynaptic cell.

Genes annotated directly (4):
- LHFPL4 (LHFPL tetraspan subfamily member 4): is active in, IBA | located in, IEA
- IGSF9 (immunoglobulin superfamily member 9): located in, IEA
- GLRA1 (glycine receptor alpha 1): located in, IEA
- SLC32A1 (solute carrier family 32 member 1): located in, IEA

Identifier: GO:0060077
Parent terms: is a synapse
